immunodeficiency 69
Rattus norvegicus, Alliance of Genome Resources disease annotations

A T cell and NK cell immunodeficiency characterized by increased susceptibility to disseminated mycobacterial infection and failure of T and NK cells to produce gamma-interferon when stimulated in vitro that has material basis in homozygous or compound heterozygous mutation in the IFNG gene on chromosome 12q15.

Identifier: DOID:0112006
Synonyms: IFNG deficiency, autosomal recessive; IMD69; immunodeficiency 69, mycobacteriosis; immunodeficiency 69, mycobacteriosis, autosomal recessive
Parent terms: is a autosomal recessive disease; is a T cell and NK cell immunodeficiency; is a Nontuberculous Mycobacterium Infections
Evidence codes: IEA electronic annotation

Associated genes (1):
- Ifng (interferon gamma): implicated via orthology, IEA based on IFNG (Hsa)
